Organism: Saccharomyces cerevisiae S288C
Source: Alliance of Genome Resources disease annotations
Evidence codes: IEA electronic annotation

Associated genes (1):
- BET1 (Bet1p): implicated via orthology, IEA based on BET1 (Hsa)

Disease: congenital muscular dystrophy with rapid progression
A congenital muscular dystrophy characterized by hypotonia and poor feeding apparent in infancy, delayed motor development with poor head control and inability to sit or walk, progressive weakness and lethargy, and respiratory insufficiency that has material basis in homozygous or compound heterozygous mutation in the BET1 gene on chromosome 7q21.
Identifier: DOID:0061202
Synonyms: MDRP
Parent terms: is a congenital muscular dystrophy; is a autosomal recessive disease
